# MSX2 (msh homeobox 2)

Organism: Homo sapiens
Source: ChEA3 tissue library, retina
Content: genes co-expressed with the factor in samples of this tissue

Co-expressed genes (300):
PYCARD, BMP6, PPIB, CLDN23, SLC35C1, TM9SF2, KCTD11, TMED5, GLMP, DNAJB11, SPINT1, RPN1, ATP6V0E1, CD164, CD276, SCAMP2, NECTIN2, TMED9, C14orf119, SLC4A4, OSTC, BMP2, TM2D2, HLA-A, P4HA1,
RNF128, SLC2A10, PGAP6, RASL11B, TLCD3A, FCGRT, MAN2A1, SHB, PDGFRL, PPIC, DNAJC1, TMEM179B, OSTM1, NEU1, BIRC7, MAN2B1, SIAH2, BHLHA15, B3GNT2, SDC2, USP44, NFE2L3, CYTL1, STT3B, CRB3,
ZFAND3, STRA6, TBC1D2B, MANF, PHETA2, PI4K2A, PSKH1, GLB1, MTSS2, LYPD6B, CERS2, GBA1, SERPINH1, RAB11FIP1, BET1L, SEC24A, DAP, HSPB8, TNFRSF18, DAD1, PIK3R2, P4HB, LHFPL2, SNAP23, TENT5C,
PLXND1, NFE2L1, LGMN, PLEKHG6, SDF4, DENND1C, KDELR2, WIPI1, ABHD4, ATP13A1, PRR18, YIPF2, WNT9A, P3H1, NHERF1, MYRF, DVL3, GLIS2, SSR1, C8orf88, MT-CO1, CYB5R3, ZDHHC9, C17orf107, HS1BP3,
GYS1, F2RL1, DHRS3, PAK4, POGLUT2, ALG2, EEIG1, MMP15, ELOVL5, XBP1, CADM4, SSR2, GBGT1, DHRSX, AGPAT1, DSC1, CLPTM1, DESI2, TMEM214, PLPBP, COL5A1, LRRC1, HDLBP, VAMP3, RP11-561N12.5,
ZNF503, TMED10, PLD3, SELENOM, TMEM64, VPS18, USO1, GRAMD1A, PLXNB3, LMAN2, GXYLT2, HLA-K, KCNQ4, SYNGR2, SURF4, COL18A1, CDK18, IDUA, SPNS2, PRMT6, SEC61B, SPNS1, FAM234A, SPNS3, PDIA6,
DDOST, TMEM139, TBL1X, FZD6, ZMPSTE24, SSH3, ECHDC3, NUCB1, LRFN3, ALG12, ARRDC4, ZDHHC1, SLC12A4, HACD1, RENBP, PHLDB3, CLDN2, RASGEF1A, TMEM147, PRDX4, MSRB1, TMEM35B, ESPNL, NATD1, ALG3,
ZNF444P1, FOXP4, HYAL2, B4GALT7, HEXA, IL17RE, SERTAD3, SND1, DGCR2, SPSB1, CTNNAL1, DMRTA1, PNLDC1, LGALS3BP, PTGFRN, POPDC3, ANTXR1, MOCS1, B2M, SYTL3, RAB38, BAIAP2, UBFD1, DPP7, PTPN1,
PLXNB2, CYP2U1, LDLRAP1, ALDH4A1, EDEM2, TMEM125, GPR143, GAA, PCDHGB5, TMED7, CNPY2, PRR5, TNFRSF14, AGA, TRIM47, LDHAL6EP, SDCBP, B3GALT6, TXNDC5, DHCR7, PPP2R5A, REC8, ATRAID, YIF1A, ACOX2,
MAGT1, VGLL4, BACE2, C8orf48, CD99, PDPN, RAB5C, PAK6, ADRA1D, SIL1, TSPAN6, DOCK6, ST3GAL4, COL4A2, TMEM205, CCNG1, TMEM151A, MESD, AC009517.2, HSD17B2, GNS, RTKN, MAPKAPK2, LAPTM4A, TEX2,
VKORC1, SERF2, NRBP1, ISOC2, ZNF280A, SPG21, ARL4A, TPT1, CCDC106, SPTLC1, SAMD4B, FTL, TM7SF2, WDR24, GMPR2, PREB, DUSP7, KLHL21, SLC3A2, ARSA, MITF, ABCD1, SHISA5, SLC41A2, TMEM115,
CHPT1, TBC1D10B, XKR8, CSRNP1, SLC45A2, GYG2, ARHGAP1, ARAP1, POSTN, TCIRG1, COL1A1, GDF1, PHTF2, INTS5, YIPF1, TMEM184B, NAGLU, RFLNB, GSTP1, B4GALT3, MRPS6, ANGPTL2, CCNP, CERS1, STXBP2
